Organism: Mus musculus
Source: RegNetwork

Targets (2):
- Acsl4 (acyl-CoA synthetase long-chain family member 4)
- Rab5a (RAB5A, member RAS oncogene family)

Regulator: Htatip2 (HIV-1 Tat interactive protein 2)
